# Genetic Diseases, Inborn

Organism: Homo sapiens
Source: Enrichr library DisGeNET
Set type: genes associated with a disease
Resource: https://www.disgenet.org

Genes (506):
MAN2B1, ANO3, COL2A1, PRF1, LINS1, SKI, COQ8A, GARS1, MEFV, STIL, HSD17B3, ALDH5A1, DNAAF11, TIMM50, ACTG2, PRODH, RECQL4, FA2H, XYLT2, SLC6A8, MAP2K1, ARHGEF9, EXOSC3, ATL1, PTPN11,
GNB5, NSD1, NDUFB3, PIK3R1, IQCE, ZNF627, DNMT3A, CRYAA, MTR, BRCA2, COL4A2, CDC42, ITPR1, SATB2, CUL7, PIGV, GUCY2D, SPG7, SPART, EBF3, KMT2D, PLD1, UGT1A1, PIK3CA, TSC2,
SRD5A3, KCNA2, VPS13B, VMA21, CHRNB2, TFAP2A, NEXMIF, TBCE, TPM3, FGFR2, SPAST, ASPM, PMP22, LAMA2, SCN3A, IGHMBP2, LCA5, HIBCH, DYNC1H1, ZMYND11, ELN, RFXANK, CACNA1E, FBN1, NGLY1,
PACS1, NRP2, COL11A1, CACNA1A, PTCH1, UGT1A9, HBB, RMND1, ERCC6, BCS1L, PLP1, SH3TC2, PKD1, H1-4, KCNT1, FLVCR1, LDLR, NDUFAF5, KAT6A, AHCY, PLA2G6, COL7A1, DEAF1, CHAMP1, OPA1,
SLC52A2, AARS2, COL11A2, PSAP, EARS2, KCNH1, OTX2, RIF1, CEP55, ATP8B1, MYCN, TWIST2, HNRNPH2, TANGO2, ACAN, POGZ, VRK1, CSF1R, CHD7, WFS1, B3GALNT2, LAMA1, IQSEC2, UBE3B, GLI2,
WAC, ACTB, SMAD2, RP1, SNHG14, PCYT1A, DNM1L, RARS2, PROP1, UBE3A, GLDC, KCNA1, SF3B4, MAP3K1, ZC4H2, CCND2, THRA, DNAH5, HADHA, HDAC8, FKBP10, TTN-AS1, DARS2, FLG, HMGCL,
ABCA4, RAD51, CYP21A2, SCN8A, MORC2, OCA2, LRTOMT, EIF2B5, PRPS1, RAD54L, WDR45, THOC6, ABCA1, PPP2R5D, NALCN, SETD5, OTOGL, SRD5A3-AS1, HSD17B10, SERPINA1, SMS, DDX11, NMNAT2, SLC37A4, SPTBN2,
TMPRSS3, FGFR3, PURA, CDH23, EHMT1, UGT1A4, SLC2A1, CBL, TPP1, SYNGAP1, DDX3X, NACC1, MECP2, USH2A, TBCK, WDR62, SMC1A, ATP7B, G6PD, TCF4, METTL23, FOXP1, PIEZO2, MYO15A, GJA8,
CASK, RBM10, ACVR1, PRNP, TSEN54, SCN4A, NTRK1, ARID1A, GFER, MEF2C, LAS1L, MSMO1, UGT1A8, PAH, SMARCA4, CTSK, AMPD2, LRP5, SCN5A, CFTR, ADNP, PHKA2, PEX6, NAGLU, PUF60,
VPS35, SBF2, TNFRSF1A, BRAT1, BRAF, SGSH, WDR81, NSUN2, NF1, PANK2, EFTUD2, GNAO1, ACTC1, NPHP3, RYR1, PIK3R2, MAPK1, CUL4B, CACNA1C, KCTD7, RAB23, CREBBP, GJB2, RPGR, ARHGAP11A,
RIT1, ETV6, DUOX2, STXBP1, CACNA1F, PQBP1, PIGQ, UGT1A6, GAN, SMARCB1, CHMP1A, ADAR, AUH, LZTR1, MYH10, TYR, ABCA5, PMM2, HEXA, FOXG1, SHOC2, NDUFA1, PYCR1, GBE1, CHD2,
TGDS, HRAS, ANAPC15, FTSJ1, CTBP1, CHRNG, JAG1, DHCR7, KAT6B, GABBR2, ZEB2, ATP1A3, SON, FOXRED1, OSGEP, DYRK1A, GMPPB, SURF1, CHD4, ATRX, RAB3GAP1, MERTK, TBC1D24, UGT1A10, ZBTB20,
TUBA1A, PEX10, SCYL1, ANKRD11, SNAP25, CDK13, NPHP3-ACAD11, GRIN2A, GRIN1, BAG3, PPM1D, DLD, PAFAH1B1, SACS, CLTC, ZNF335, ALX4, LMBRD1, EEF1A2, NDUFAF2, DOCK8, BTD, PNPLA2, SRI, FIG4,
SHANK3, CP, DOCK6, RORB, MYO7A, KCNC3, ACAT1, STK11, UGT1A5, B4GALNT1, PCNT, HCFC1, AP4S1, HDAC1, ZFHX3, SMC3, NFIX, FBXL4, DPAGT1, TMEM216, AIMP2, NUBPL, TSHR, ECHS1, TGM5,
PEX19, SRCAP, SI, SBDS, ATP2B3, STAT3, PMPCA, CAV1, EDA, ADCY5, ITSN1, GRIN2B, NEB, SLC25A4, AP4B1, AKT3, CC2D2A, GNB1, PIGA, AGK, OBSCN, TMEM231, CHRNA1, BBS10, SCN1A,
ZFYVE26, GALNS, LIG4, XYLT1, GNAS, UGT1A3, CHD8, ELP2, CANT1, HECW2, COL4A1, GLE1, HSPB1, GLB1, FGD1, TRMU, KIF1A, PDGFRB, DOK7, THPO, LRRK2, ZBTB18, CTNNB1, SLC26A2, TRPV4,
ADGRG1, MFN2, SCN2A, VARS2, FARS2, VWF, CRB1, TTN, RAF1, VDR, CASR, SLC16A2, CHEK2, ALG1, KDM5C, PROKR2, ERCC2, UGT1A7, CCN6, MYBPC3, COL4A2-AS1, YARS2, ZSWIM6, GCK, KMT2A,
PKD2, GRHL3, CSNK2A1, CDKL5, SETX, IL2RG, WNT10A, MMACHC, JAK1, PPT1, ALS2, MTRR, PTEN, PTCHD1, PYGM, RPUSD3, SLC6A1, GATAD2B, ASXL1, FN1, AP4B1-AS1, CPT2, PLCB4, RSPO4, LMNA,
KRAS, ETFDH, MPZ, CSTB, TRMT10A, KCNQ3, PIGM, PDHA1, RYR2, GHSR, KCNH2, RARB, CYP7B1, BICD2, MCOLN1, OFD1, GAA, TUBB, KARS1, SLC27A4, ATP6V1B1, TUBB4A, ACP5, SPRED1, COL6A3,
DPYSL2, TMEM67, POMC, PHF6, PDE6A, SOS1, SMAD4, ALDH7A1, KCNQ2, RBP4, FKBP14, ORC1, AAAS, KIF7, MRPS22, NPC1, COL9A3, SLC22A5, MAGEL2, KRT12, BBS2, ARID1B, AMER1, ACO2, GNPTAB,
CTBP1-AS, LPL, COQ4, COL1A2, PKDCC, SLC1A4
